GDC-0879
Homo sapiens, DGIdb

Targets (4):
- BRAF (B-Raf proto-oncogene, serine/threonine kinase): inhibitor; GuideToPharmacology, JAX-CKB
- MAP2K1 (mitogen-activated protein kinase kinase 1): JAX-CKB
- NRAS (NRAS proto-oncogene, GTPase): JAX-CKB
- PTEN (phosphatase and tensin homolog): JAX-CKB
